aspartic-type endopeptidase activity
Homo sapiens, Harmonizome dataset GO Molecular Function Annotations

Catalysis of the hydrolysis of internal, alpha-peptide bonds in a polypeptide chain by a mechanism in which a water molecule bound by the side chains of aspartic residues at the active center acts as a nucleophile. (Gene Ontology, GO_0004190)

Link: http://amigo.geneontology.org/amigo/term/GO:0004190
Set type: molecular function
Association: gene-molecular function associations from curated gene annotations
Measurement: association by literature curation

Genes (24):
- REN (renin)
- SPPL2B (signal peptide peptidase like 2B)
- ASPRV1 (aspartic peptidase retroviral like 1)
- PIP (prolactin induced protein)
- SPPL3 (signal peptide peptidase like 3)
- SPPL2A (signal peptide peptidase like 2A)
- CTSE (cathepsin E)
- CTSD (cathepsin D)
- PGC (progastricsin)
- DDI2 (DDI proteasomal shuttling factor 2)
- BACE1 (beta-secretase 1)
- PGA5 (pepsinogen A5)
- BACE2 (beta-secretase 2)
- PGA4 (pepsinogen A4)
- HM13 (histocompatibility minor 13)
- PSEN1 (presenilin 1)
- DDI1 (DDI proteasomal shuttling factor 1)
- NRIP2 (nuclear receptor interacting protein 2)
- ATP6AP2 (ATPase H+ transporting accessory protein 2)
- SPPL2C (signal peptide peptidase like 2C)
- CASP3 (caspase 3)
- PSEN2 (presenilin 2)
- NAPSA (napsin A aspartic peptidase)
- NRIP3 (nuclear receptor interacting protein 3)
